Organism: Mus musculus
Source: miEAA, GO Annotations indirect mature

microRNAs (17):
mmu-miR-466e-5p, mmu-miR-466p-5p, mmu-miR-466d-5p, mmu-miR-466l-5p, mmu-miR-675-3p, mmu-miR-511-3p, mmu-miR-466i-5p, mmu-miR-377-3p, mmu-miR-297c-5p, mmu-miR-297b-5p, mmu-miR-466k, mmu-miR-129-5p, mmu-miR-297a-5p, mmu-miR-1187, mmu-miR-298-5p, mmu-miR-466a-5p, mmu-miR-1198-5p

microRNA set: regulation of calcidiol 1-monooxygenase activity (GO:0060558)
